# cytoplasmic translational initiation

Organism: Dictyostelium discoideum
Source: Gene Ontology annotations
Aspect: biological process
Evidence codes: IBA biological aspect of ancestor; IEA electronic annotation; ISS sequence or structural similarity

The process preceding formation of the peptide bond between the first two amino acids of a protein in the cytoplasm. This includes the formation of a complex of the ribosome, mRNA or circRNA, and an initiation complex that contains the first aminoacyl-tRNA.

Genes annotated directly (9):
- eIF2s2 (eIF-3 beta): involved in, ISS PMID:31836389
- eIF2b4 (eIF2B GDP-GTP exchange factor): involved in, IBA; ISS PMID:27023709
- eIF2b2 (translation initiation factor eIF-2B beta subunit): involved in, ISS PMID:27023709
- eIF2b3 (bacterial transferase hexapeptide repeat-containing protein): involved in, IBA; ISS PMID:27023709
- eIF3s2 (WD40 repeat-containing protein): involved in, IBA; IEA
- eif2G (translation initiation factor 2 gamma): involved in, ISS PMID:31836389
- eIF2b5 (bacterial transferase hexapeptide repeat-containing protein): involved in, ISS PMID:27023709
- eIF2b1 (translation initiation factor eIF-2B alpha subunit): involved in, ISS PMID:27023709
- DDB_G0287005 (proteasome component region PCI domain-containing protein): involved in, IBA; IEA

Genes annotated directly: involved in, IEA (11):
- eIF3s5 (Mov34/MPN/PAD-1 family protein)
- eIF3s10 (eIF-3 theta)
- eIF3s6 (eIF-3 p48)
- eIF3s8 (eIF-3 p110)
- eif3d (eIF-3 zeta)
- eIF3s6ip (eukaryotic translation initiation factor 3 subunit 6 interacting protein)
- eIF3s4 (RNA recognition motif-containing protein RRM)
- eIF3s9 (RNA recognition motif-containing protein RRM)
- eIF3s3 (Mov34/MPN/PAD-1 family protein)
- eIF3s1 (eIF-3 alpha)
- eIF3s12 (eukaryotic translation initiation factor 3, subunit 12)

Further genes annotated to more specific terms (4):
- DDB_G0271910 (hypothetical protein)
- DDB_G0287639 (hypothetical protein)
- denr (density-regulated protein)
- eIF5 (eukaryotic translation initiation factor 5)

Identifier: GO:0002183
Parent terms: is a translational initiation; part of cytoplasmic translation
Child terms with annotated genes: formation of translation preinitiation complex (3); formation of cytoplasmic translation initiation complex (14); translation reinitiation (3); cap-dependent translational initiation (1)
